Disease: congenital secretory sodium diarrhea 8
Species: Caenorhabditis elegans
Database: Alliance of Genome Resources disease annotations
Description: A secretory diarrhea that has material basis in homozygous or compound heterozygous mutation in the SLC9A3 gene on chromosome 5p15.
Identifier: DOID:0060777
Synonyms: congenital sodium diarrhea; CSD; DIAR8; SLC9A3-RELATED CONDITION
Parent terms: is a secretory diarrhea; is a autosomal recessive disease; is a congenital diarrhea
Evidence codes: IEA electronic annotation

Associated genes (4):
- nhx-2 (Na(+)/H(+) exchanger protein 2): implicated via orthology, IEA based on SLC9A3 (Hsa)
- nhx-3 (putative Na(+)/H(+) antiporter nhx-3): implicated via orthology, IEA based on SLC9A3 (Hsa)
- nhx-6 (Sodium/hydrogen exchanger): implicated via orthology, IEA based on SLC9A3 (Hsa)
- nhx-9 (putative Na(+)/H(+) antiporter nhx-9): implicated via orthology, IEA based on SLC9A3 (Hsa)
